Organism: Homo sapiens
Source: Enrichr library Jensen DISEASES
Set type: genes associated with a disease
Resource: http://diseases.jensenlab.org/

Genes (57):
APPL1 ASIC1 ATP10A CORO2A CYFIP1 GABRA5 GABRB3 GABRG3 GAS2L3 GHR GHRH GHRL GHSR HCRT HSA-MIR-27B-5P HTR2C IGF1 IGFBP2 INS LEP MAGED1 MAGEL2 MFAP4 MKRN3 MKRN3-AS1
NDN NIPA1 NIPA2 NIPAL3 NPAP1 NSMCE3 NUDCD3 OCA2 OR4N4 OXT PTER PWAR5 PWRN1 PYY RP11-350A1 RTL1 SHOX SIM1 SNHG14 SNORA35 SNORD108 SNORD109B SNORD113 SNORD115 SNORD116
SNORD119 SNORD64 SNRPN SNURF UBE3A UROD VPS13B

Set: Prader-Willi syndrome
